Organism: Homo sapiens
Source: miEAA, GO Annotations indirect mature

microRNAs (82):
- hsa-let-7e-5p
- hsa-miR-1180-3p
- hsa-miR-1200
- hsa-miR-1229-3p
- hsa-miR-1250-3p
- hsa-miR-133a-3p
- hsa-miR-141-5p
- hsa-miR-149-5p
- hsa-miR-150-5p
- hsa-miR-15a-5p
- hsa-miR-16-5p
- hsa-miR-1827
- hsa-miR-186-5p
- hsa-miR-193b-3p
- hsa-miR-194-3p
- hsa-miR-196a-5p
- hsa-miR-200a-3p
- hsa-miR-20a-5p
- hsa-miR-2116-3p
- hsa-miR-212-5p
- hsa-miR-221-3p
- hsa-miR-222-3p
- hsa-miR-23a-3p
- hsa-miR-24-3p
- hsa-miR-26b-5p
- hsa-miR-3074-5p
- hsa-miR-3161
- hsa-miR-3189-3p
- hsa-miR-324-3p
- hsa-miR-324-5p
- hsa-miR-331-3p
- hsa-miR-342-5p
- hsa-miR-346
- hsa-miR-361-5p
- hsa-miR-3663-5p
- hsa-miR-371a-5p
- hsa-miR-371b-5p
- hsa-miR-372-5p
- hsa-miR-373-5p
- hsa-miR-378a-5p
- hsa-miR-3929
- hsa-miR-423-3p
- hsa-miR-4281
- hsa-miR-4284
- hsa-miR-4423-5p
- hsa-miR-4478
- hsa-miR-4649-3p
- hsa-miR-4713-5p
- hsa-miR-4722-5p
- hsa-miR-4768-3p
- hsa-miR-484
- hsa-miR-485-5p
- hsa-miR-532-3p
- hsa-miR-539-5p
- hsa-miR-5690
- hsa-miR-5693
- hsa-miR-580-3p
- hsa-miR-599
- hsa-miR-6131
- hsa-miR-615-3p
- hsa-miR-616-5p
- hsa-miR-6501-5p
- hsa-miR-665
- hsa-miR-670-3p
- hsa-miR-6746-5p
- hsa-miR-6771-5p
- hsa-miR-6808-5p
- hsa-miR-6811-3p
- hsa-miR-6843-3p
- hsa-miR-6848-3p
- hsa-miR-6884-5p
- hsa-miR-6893-5p
- hsa-miR-7152-5p
- hsa-miR-7160-5p
- hsa-miR-744-3p
- hsa-miR-744-5p
- hsa-miR-7977
- hsa-miR-8057
- hsa-miR-877-3p
- hsa-miR-92a-3p
- hsa-miR-93-5p
- hsa-miR-940

microRNA set: proteasome regulatory particle, base subcomplex (GO:0008540)
